Organism: Homo sapiens
Source: GenCC gene-disease validity submissions

Genes (1):
- PIK3CA (phosphatidylinositol-4,5-bisphosphate 3-kinase catalytic subunit alpha): limited (autosomal dominant, Labcorp Genetics (formerly Invitae)) PMID:23246288 PMID:23946963

Disease: Cowden syndrome 5
Identifier: MONDO:0014047
